fructose 1,6-bisphosphate 1-phosphatase activity
Xenopus laevis, Gene Ontology annotations

Catalysis of the reaction: D-fructose 1,6-bisphosphate + H2O = D-fructose 6-phosphate + phosphate.

Identifier: GO:0042132
Parent terms: is a sugar-phosphatase activity
Aspect: molecular function
Evidence codes: IEA electronic annotation

Genes annotated directly (3):
- fbp1.L (fructose-bisphosphatase 1 L homeolog): enables, IEA
- fbp1.S (fructose-bisphosphatase 1 S homeolog): enables, IEA
- fbp2.L (fructose-bisphosphatase 2 L homeolog): enables, IEA
